Organism: Bos taurus
Source: Gene Ontology annotations
Aspect: biological process
Evidence codes: IBA biological aspect of ancestor

Genes annotated directly (2):
- DIS3 (DIS3 homolog, exosome endoribonuclease and 3'-5' exoribonuclease): involved in, IBA
- ZCCHC7 (zinc finger CCHC-type containing 7): involved in, IBA

GO term: nuclear mRNA surveillance of mRNA 3'-end processing
The set of processes involved in identifying and degrading mRNAs with incorrectly formed 3'-ends within the nucleus.
Identifier: GO:0071031
Synonyms: nuclear mRNA catabolic process of mRNA with aberrant 3'-ends; nuclear mRNA quality control of mRNAs with aberrant 3'-ends
Parent terms: is a nuclear mRNA surveillance
